Abnormal thrombosis
Homo sapiens, DisGeNET, all sources

UMLS: C4025731
Class: Anatomical Abnormality

Score 0.1 to 0.3 (13):
BMPR2, CFTR, JAK2, MPI, MYH9, PROC, PRSS1, PRSS2, RHAG, SPINK1, CTRC, SLC2A10, RFT1
